Organism: Mus musculus
Source: miEAA, GO Annotations indirect mature

microRNAs (23):
mmu-miR-3085-3p, mmu-miR-5127, mmu-miR-3470b, mmu-miR-471-3p, mmu-miR-105, mmu-miR-129-1-3p, mmu-miR-150-5p, mmu-miR-302a-3p, mmu-miR-3110-5p, mmu-miR-5125, mmu-miR-291a-3p, mmu-miR-3087-3p, mmu-miR-3064-5p, mmu-miR-129-2-3p, mmu-miR-302b-3p, mmu-miR-302d-3p, mmu-miR-295-3p, mmu-miR-412-3p, mmu-miR-1983, mmu-miR-1b-3p, mmu-miR-3097-5p, mmu-miR-1896, mmu-miR-294-3p

microRNA set: norepinephrine:sodium symporter activity (GO:0005334)
